# organism physiology phenotype

Organism: Caenorhabditis elegans
Source: WormBase phenotype annotations
Further genes annotated only to more specific terms: 7191

Animals exhibit variations in any physical or chemical process required for the organism to carry out its normal function or be able to perceive and respond to stimuli.

Genes whose perturbation gives this phenotype (6):
- apl-1 (Amyloid-beta-like protein): (allele) WBPaper00037623
- ser-1 (G-protein coupled receptors family 1 profile domain-containing protein): (RNAi) WBPaper00029150
- C42D8.13 (ncRNA): (allele) WBPaper00037623
- age-1 (Phosphatidylinositol 3-kinase age-1): (allele) WBPaper00038523
- mcp-1 (GDP-D-glucose phosphorylase 1): (allele) WBPaper00038353
- daf-2 (Insulin-like receptor subunit beta;Protein kinase domain-containing protein;receptor protein-tyrosine kinase): (allele) WBPaper00038523

Identifier: WBPhenotype:0000576
Synonyms: organism physiology abnormal; organism physiology variant
Parent terms: is a physiology phenotype
Child terms with annotated genes: life span phenotype (1986); genetic pathway variant (3); organism homeostasis metabolism variant (6512); sexually dimorphic physiology variant (762); larval physiology phenotype (934); aging variant (55); subviable (1); heteroplasmy (14); growth defective on low phosphate media (1); healthspan phenotype (3)
